# GO0007389 pattern specification process

Organism: Homo sapiens
Source: miEAA, miRWalk GO mature

microRNAs (81):
- hsa-miR-192-5p
- hsa-miR-215-5p
- hsa-miR-19b-3p
- hsa-miR-16-5p
- hsa-miR-130b-5p
- hsa-let-7a-5p
- hsa-miR-106b-3p
- hsa-miR-183-5p
- hsa-miR-93-5p
- hsa-miR-15a-5p
- hsa-miR-92b-3p
- hsa-miR-197-3p
- hsa-miR-26b-5p
- hsa-miR-124-3p
- hsa-miR-769-5p
- hsa-miR-484
- hsa-miR-96-5p
- hsa-miR-122-5p
- hsa-miR-1-3p
- hsa-miR-15b-5p
- hsa-miR-141-3p
- hsa-miR-562
- hsa-miR-24-3p
- hsa-miR-186-5p
- hsa-miR-98-5p
- hsa-let-7c-5p
- hsa-miR-615-3p
- hsa-miR-222-3p
- hsa-miR-218-5p
- hsa-miR-26a-5p
- hsa-miR-31-5p
- hsa-miR-1229-3p
- hsa-miR-33a-5p
- hsa-miR-760
- hsa-miR-21-5p
- hsa-miR-182-5p
- hsa-miR-32-5p
- hsa-mir-31
- hsa-miR-34a-5p
- hsa-let-7b-5p
- hsa-miR-744-5p
- hsa-miR-324-3p
- hsa-miR-221-3p
- hsa-miR-130b-3p
- hsa-miR-20a-5p
- hsa-miR-128-3p
- hsa-miR-132-3p
- hsa-miR-153-3p
- hsa-miR-223-3p
- hsa-miR-9-5p
- hsa-miR-149-5p
- hsa-miR-185-5p
- hsa-miR-150-5p
- hsa-miR-335-5p
- hsa-miR-193b-3p
- hsa-let-7e-5p
- hsa-miR-18a-3p
- hsa-miR-155-5p
- hsa-miR-574-5p
- hsa-miR-200b-3p
- hsa-miR-30a-5p
- hsa-miR-29b-3p
- hsa-miR-188-5p
- hsa-miR-27a-3p
- hsa-miR-134-5p
- hsa-miR-196a-5p
- hsa-miR-101-3p
- hsa-miR-200c-3p
- hsa-miR-23a-3p
- hsa-miR-148b-3p
- hsa-miR-1180-3p
- hsa-miR-205-5p
- hsa-miR-200a-3p
- hsa-miR-499a-5p
- hsa-miR-100-5p
- hsa-miR-18a-5p
- hsa-miR-429
- hsa-miR-22-3p
- hsa-miR-425-5p
- hsa-miR-423-3p
- hsa-miR-320a-3p
